Organism: Pseudomonas aeruginosa PAO1
Source: Gene Ontology annotations
Aspect: molecular function
Evidence codes: EXP inferred from experiment; IBA biological aspect of ancestor; IDA direct assay; IEA electronic annotation; IMP mutant phenotype; IPI physical interaction

Genes annotated directly (17):
- algR (alginate biosynthesis regulatory protein AlgR): enables, IPI with RefSeq:NC_002516.2 PMID:1900366; IPI with RefSeq:NC_002516.2 PMID:1907266
- amrZ (alginate and motility regulator Z): enables, EXP PMID:22511872; IDA PMID:22511872; IMP PMID:22511872
- bfmR (protein BfmR): enables, IDA PMID:25166864
- exsA (exoenzyme S transcriptional regulator ExsA): enables, IPI with RefSeq:NC_002516.2 PMID:18373522; IMP PMID:19376850; IEA
- fis (Fis family transcriptional regulator): enables, IEA; IBA
- iciA (chromosome replication initiation inhibitor protein): enables, IDA PMID:26967762; IEA
- lasR (transcriptional regulator LasR): enables, IPI with RefSeq:NC_002516.2 PMID:15505212; IPI with RefSeq:NC_002516.2 PMID:18045385
- oxyR (transcriptional regulator): enables, IPI with RefSeq:NC_008463.1 PMID:19933365
- PA0448 (transcriptional regulator): enables, IDA PMID:26967762
- PA2449 (transcriptional regulator): enables, IDA PMID:27303730
- PA2780 (hypothetical protein): enables, IDA PMID:24497189
- PA3678 (transcriptional regulator): enables, IDA PMID:15855505
- PA4769 (transcriptional regulator): enables, IMP PMID:22408166
- PA5085 (transcriptional regulator): enables, IDA PMID:25082951; IBA
- PA5301 (transcriptional regulator): enables, IDA PMID:23794626
- trpI (HTH-type transcriptional regulator TrpI): enables, IPI with RefSeq:NC_002516.2 PMID:2107533
- vfr (cAMP-regulatory protein): enables, IPI with RefSeq:NC_002516.2 PMID:17159200; IEA

Genes annotated directly: enables, IEA (88):
- acoR (transcriptional regulator AcoR)
- ada (O6-methylguanine-DNA methyltransferase)
- algB (two-component response regulator AlgB)
- argR (transcriptional regulator ArgR)
- bkdR (Bkd operon transcriptional regulator BkdR)
- cdhR (CdhR family transcriptional regulator)
- chpD (transcriptional regulator)
- dnaA (chromosome replication initiator DnaA)
- fleQ (transcriptional regulator FleQ)
- fleR (two-component response regulator)
- gbdR (protein GbdR)
- lon (Lon protease)
- lrp (leucine-responsive regulatory protein)
- mifR (DNA-binding response regulator MifR)
- mmsR (transcriptional regulator MmsR)
- mtlR (transcriptional regulator MtlR)
- ntrC (two-component response regulator NtrC)
- oruR (ornithine utilization transcriptional regulator OruR)
- PA0163 (transcriptional regulator)
- PA0248 (transcriptional regulator)
- PA0306 (transcriptional regulator)
- PA0564 (transcriptional regulator)
- PA0779 (ATP-dependent protease)
- PA0791 (transcriptional regulator)
- PA0864 (transcriptional regulator)
- PA1109 (transcriptional regulator)
- PA1182 (transcriptional regulator)
- PA1196 (transcriptional regulator)
- PA1229 (transcriptional regulator)
- PA1235 (transcriptional regulator)
- PA1261 (transcriptional regulator)
- PA1335 (two-component response regulator)
- PA1380 (transcriptional regulator)
- PA1599 (transcriptional regulator)
- PA1619 (transcriptional regulator)
- PA1663 (transcriptional regulator)
- PA1850 (transcriptional regulator)
- PA1945 (transcriptional regulator)
- PA2005 (transcriptional regulator)
- PA2028 (transcriptional regulator)
- PA2047 (transcriptional regulator)
- PA2082 (transcriptional regulator)
- PA2096 (transcriptional regulator)
- PA2276 (transcriptional regulator)
- PA2281 (transcriptional regulator)
- PA2332 (transcriptional regulator)
- PA2488 (transcriptional regulator)
- PA2489 (transcriptional regulator)
- PA2511 (transcriptional regulator)
- PA2556 (transcriptional regulator)
- PA2577 (transcriptional regulator)
- PA2588 (transcriptional regulator)
- PA2665 (anaerobic nitric oxide reductase transcriptional regulator)
- PA2696 (transcriptional regulator)
- PA2704 (transcriptional regulator)
- PA2917 (transcriptional regulator)
- PA3027 (transcriptional regulator)
- PA3094 (transcriptional regulator)
- PA3215 (transcriptional regulator)
- PA3220 (transcriptional regulator)
- PA3269 (transcriptional regulator)
- PA3423 (transcriptional regulator)
- PA3596 (methylated-DNA--protein-cysteine methyltransferase)
- PA3782 (transcriptional regulator)
- PA3830 (transcriptional regulator)
- PA3898 (transcriptional regulator)
- PA3927 (transcriptional regulator)
- PA3965 (transcriptional regulator)
- PA4021 (transcriptional regulator)
- PA4070 (FeaR family transcriptional regulator)
- PA4094 (transcriptional regulator)
- PA4120 (transcriptional regulator)
- PA4184 (transcriptional regulator)
- PA4288 (transcriptional regulator)
- PA4436 (transcriptional regulator)
- PA4508 (transcriptional regulator)
- PA4784 (transcriptional regulator)
- PA4787 (transcriptional regulator)
- PA5032 (transcriptional regulator)
- PA5166 (two-component response regulator)
- PA5324 (transcriptional regulator)
- PA5342 (transcriptional regulator)
- pchR (transcriptional regulator PchR)
- pilR (two-component response regulator PilR)
- pruR (proline utilization regulator)
- roxR (DNA-binding response regulator RoxR)
- vqsM (HTH-type transcriptional regulator VqsM)
- xylS (transcriptional regulator XylS)

Genes annotated directly: enables, IBA (10):
- dhcR (transcriptional regulator DhcR)
- lexA (LexA repressor)
- PA0191 (transcriptional regulator)
- PA0877 (transcriptional regulator)
- PA1154 (hypothetical protein)
- PA2334 (transcriptional regulator)
- PA2921 (transcriptional regulator)
- PA3433 (transcriptional regulator)
- PA3778 (transcriptional regulator)
- PA4989 (transcriptional regulator)

Further genes annotated to more specific terms (165):
aguR, algU, amgR, atuR, betI, cbrB, cifR, copR, creB, cysB, desT, dnr, eraR, fruR, fur, gacA, gbuR, glcC, glmR, glpR, gltR, gntR, gpuR, himA, irlR,
kdpE, metR, mexR, mexT, mvaT, nalC, nalD, narL, nfxB, np20, ohrR, PA0034, PA0120, PA0121, PA0133, PA0159, PA0167, PA0233, PA0267, PA0272, PA0367, PA0436, PA0477, PA0479, PA0487,
PA0533, PA0601, PA0708, PA0739, PA0756, PA0797, PA0815, PA0816, PA0828, PA0876, PA0929, PA0942, PA1145, PA1157, PA1223, PA1226, PA1269, PA1283, PA1290, PA1298, PA1309, PA1315, PA1399, PA1403, PA1413,
PA1437, PA1490, PA1504, PA1520, PA1526, PA1570, PA1627, PA1759, PA1760, PA1836, PA1853, PA1864, PA1961, PA2020, PA2115, PA2121, PA2196, PA2206, PA2270, PA2354, PA2359, PA2447, PA2479, PA2523, PA2551,
PA2591, PA2601, PA2657, PA2758, PA2798, PA2834, PA2838, PA2848, PA2879, PA2957, PA3034, PA3045, PA3077, PA3122, PA3204, PA3225, PA3321, PA3398, PA3711, PA3714, PA3771, PA3895, PA3932, PA3973, PA4032,
PA4080, PA4145, PA4185, PA4203, PA4381, PA4396, PA4421, PA4596, PA4831, PA4878, PA4902, PA4906, PA4983, PA4984, PA5059, PA5189, PA5382, PA5428, PA5437, PA5525, parR, pfeR, phhR, phoB, phoP,
pmrA, pprB, psrA, ptxR, ptxS, pvdS, qscR, rbsR, rhlR, rocA1, rpoD, rpoN, rpoS, rsaL, rtcR

GO term: sequence-specific DNA binding
Binding to DNA of a specific nucleotide composition, e.g. GC-rich DNA binding, or with a specific sequence motif or type of DNA e.g. promotor binding or rDNA binding.
Identifier: GO:0043565
Synonyms: sequence specific DNA binding
Parent terms: is a DNA binding
Child terms with annotated genes: sequence-specific double-stranded DNA binding (230)
